BCL11A (BCL11 transcription factor A)
Homo sapiens, ChEA3 tissue library, hematopoietic

Content: genes co-expressed with the factor in samples of this tissue

Co-expressed genes (300):
AC010518.2, RP11-479I16.2, HNRNPDP2, RP3-435K13.1, ZNF816, RP11-812I20.2, DCAF13P3, RPL21P108, RP11-526K21.2, TOPBP1, CTD-2555K7.1, SNX24, RP11-266K4.1, SNX8, AC017035.2, PNRC2, HCG4P7, SLFNL1, DCAF13P1, HMGB1P21, KIF3B, RP11-330C7.3, YTHDF2, ACVR1, HEATR4,
AC133551.1, TP53TG3F, RP11-569A2.2, STAG3, LMOD2, TRIM33, ZNF136, MYLK, CFAP65, VPREB1, FTH1P4, CELA2B, FAM219B, SCYL2, IMP4, SERBP1P2, RBM34, TSBP1, ZNF734P, ZHX1-C8orf76, RP11-346C16.1, FBXO21, DEFB109D, DPF1, OPN1SW,
RP11-136I14.3, DGKE, TBC1D3, CH17-472G23.4, THAP5, AMZ1, UPF2, SCO2, AC074019.2, LILRA2, PI4KB, PAOX, ZNF736P1Y, GRAMD2A, POU2F1, AASS, EXOC3L4, PHKG2, RP11-712L6.8, QARS, FAM111A, SUCO, TBC1D3G, TBC1D3H, SPAG11B,
ERVW-1, TMEM41B, UNC45B, RAD52, AFF3, ZNF195, RP11-329N22.2, ZBTB7C, RP11-203M5.6, OTUD6A, TTF1, BBS2, CTB-118P15.3, AC140725.7, RP11-67H24.1, OR4A46P, YY1P2, THAP12P6, OR52M2P, RP13-977E11.1, AC067940.1, EIF2AP4, SPAG11A, MTND3P10, ZNF391,
FABP5P6, ZNF736P6Y, HMGN2P22, API5, GTF2F2P2, AC003045.1, RPL7AP7, CNOT4P1, RP11-15P13.1, SMN2, PARP9, INSC, CFHR2, KRT25, GRM4, TAF9B, SACK1E, CASTOR3P, MAP3K9, RP11-537E18.1, BP-21201H5.1, GLRX3, RHOQ, CNEP1R1, ADAM29,
WARS1P1, TAB2, RPL30P9, PSORS1C2, LENG1, SDC1, RP11-529G21.3, RPL23AP76, FEM1AP2, SNRPA1, RP11-529J17.1, GTF2IRD2, RASD1, ZNF773, SMN1, HMGN1P30, MKI67P1, IMMP2L, TFAP4, TPT1P11, CCDC86, SLC25A34, KLK9, CYP51A1P2, BLNK,
USP11, CERS5, NUP88, RP11-448N11.1, LRRC74BNL, AC110926.4, RP11-90K18.1, TMEM245, SERINC1, HCFC2P1, HSP90AB4P, TXNP3, N4BP2, PELI2, MMACHC, H4C8, EIF4EP3, NPC1, RP11-483G21.3, FBXL22, RP11-216N21.2, PHF12, TRIM43B, SFXN1, TDG,
ZNF28, APOLD1, RNF152, DNTT, PRAMEF15, SLC28A2, RLIMP1, RPL23AP14, GPC2, MAGT1, ACYP1, TMEM243, EPHB1, CHRD, RGPD2, SHE, CDH22, FBXO24, SLC25A41, ZNF283, FAM221B, C6orf62, GJD4, Z97634.3, AC006978.6,
C8orf48, TXNDC8, PSMC3IP, TMEM52B, RP11-539D10.1, TRIM44, DPY19L2P4, PEAK3, DYRK2, CLK1, MPPED2, UEVLD, XRRA1, CSNK1A1, SLX4IP, MOBP, PCDHA9, RP11-119H12.1, RP11-108K14.8, ZNF266, MTO1, PGM2, FBXO27, RNF7, RP11-1023L17.1,
RNF180, PPP2R2C, TSPAN10, ARMCX7P, ABCB5, AC024560.3, RP11-369K16.1, SDCCAG8, BCAR3, PSTK, DFFB, ATRX, AGXT, UTP6, EDEM1, IYD, PITPNC1, RP11-701I24.1, MGAT5B, CYP4B1, SLC8B1, LHFPL5, TPT1P13, PRKN, RP11-568J23.1,
RP11-79P5.3, HPN, TMPRSS12, MREG, BOLA3P4, RP11-266L9.1, ZNF738, SYNE4, SLC26A5, PTPRH, AC063976.7, ZMAT5, PSMD5, ZNF420, RP11-758G22.2, FUT2, RP5-961K14.2, RBM5, WRAP73, USP25, UGT2B4, HAMP, UTY, RNF122, CYP17A1,
ST8SIA3, FGD5P1, KCTD19, MOGAT3, ZNF280D, OR5F1, SNX31, VTI1A, TMEM130, ACER1, PCDHGB8P, PSIP1, CFTR, CTD-2514C3.1, HAUS5, LYARP1, FBXL8, RP11-347C12.3, RP11-389O22.5, RP1-34L19.1, LDHBP1, RP11-15H20.8, DLGAP1, BCAS1, BCL2
